Organism: Mus musculus
Source: TFLink, small-scale evidence

Targets (11):
- Ccl12 (C-C motif chemokine ligand 12): chromatin immunoprecipitation assay, inferred by curator [GTRD, TRRUST]; PMID 22679019, 29087512, 27924024
- Ccne1 (cyclin E1): chromatin immunoprecipitation assay, inferred by curator [GTRD, TRRUST]; PMID 29087512, 27924024, 22214847
- Star (steroidogenic acute regulatory protein): inferred by curator [TRRUST]; PMID 29087512, 16109738
- Smarca4 (SWI/SNF related, matrix associated, actin dependent regulator of chromatin, subfamily a, member 4): chromatin immunoprecipitation assay, inferred by curator [GTRD, TRRUST]; PMID 16800816, 29087512, 27924024
- Grm2 (glutamate receptor, metabotropic 2): chromatin immunoprecipitation assay, inferred by curator [GTRD, TRRUST]; PMID 29087512, 22864611, 27924024
- Nos2 (nitric oxide synthase 2, inducible): chromatin immunoprecipitation assay, inferred by curator [GTRD, TRRUST]; PMID 23824843, 29087512, 27924024
- Bmp7 (bone morphogenetic protein 7): chromatin immunoprecipitation assay, inferred by curator [GTRD, TRRUST]; PMID 17452977, 29087512, 27924024
- Cdkn1a (cyclin dependent kinase inhibitor 1A): chromatin immunoprecipitation assay, inferred by curator [GTRD, TRRUST]; PMID 29087512, 27924024, 20071335
- Cd1d2 (CD1d2 antigen): inferred by curator [TRRUST]; PMID 22419072, 29087512
- Nanos2 (nanos C2HC-type zinc finger 2): inferred by curator [TRRUST]; PMID 23824843, 29087512
- Nfkbia (nuclear factor of kappa light polypeptide gene enhancer in B cells inhibitor, alpha): chromatin immunoprecipitation assay, inferred by curator [GTRD, TRRUST]; PMID 15811852, 29087512, 27924024

Transcription factor: Hdac2 (histone deacetylase 2)
